Organism: Schizosaccharomyces pombe
Source: Gene Ontology annotations
Aspect: biological process
Evidence codes: IBA biological aspect of ancestor

Genes annotated directly (1):
- ppk6 (serine/threonine protein kinase Ppk6): involved in, IBA

GO term: negative regulation of glycogen biosynthetic process
Any process that stops, prevents, or reduces the frequency, rate or extent of the chemical reactions and pathways resulting in the formation of glycogen.
Identifier: GO:0045719
Synonyms: down regulation of glycogen biosynthetic process; down-regulation of glycogen biosynthetic process; downregulation of glycogen biosynthetic process; negative regulation of glycogen anabolism; negative regulation of glycogen biosynthesis; negative regulation of glycogen formation
Parent terms: is a regulation of glycogen biosynthetic process; is a negative regulation of macromolecule biosynthetic process; is a negative regulation of glycogen metabolic process
Regulates: negatively regulates glycogen biosynthetic process
